# purine-rich negative regulatory element binding

Organism: Macaca mulatta
Source: Gene Ontology annotations
Aspect: molecular function
Evidence codes: IBA biological aspect of ancestor; IEA electronic annotation

Binding to a 30-bp purine-rich negative regulatory element; the best characterized such element is found in the first intronic region of the rat cardiac alpha-myosin heavy chain gene, and contains two palindromic high-affinity Ets-binding sites (CTTCCCTGGAAG). The presence of this element restricts expression of the gene containing it to cardiac myocytes.

Genes annotated directly (5):
- PURB (purine rich element binding protein B): enables, IEA; IBA
- ELK3 (ETS transcription factor ELK3): enables, IEA
- PURA (purine rich element binding protein A): enables, IEA
- PURG (purine rich element binding protein G): enables, IBA; IEA
- A0A1D5Q2R6: enables, IBA; IEA

Identifier: GO:0032422
Parent terms: is a transcription cis-regulatory region binding
